Organism: Xenopus tropicalis
Source: Alliance of Genome Resources disease annotations
Evidence codes: IEA electronic annotation

Associated genes (1):
- kif2a (kinesin heavy chain member 2A): implicated via orthology, IEA based on KIF2A (Hsa)

Disease: complex cortical dysplasia with other brain malformations 3
A complex cortical dysplasia with other brain malformations that has material basis in autosomal dominant inheritance of heterozygous mutation in the kinesin family member 2A (KIF2A) gene on chromosome 5q12.
Identifier: DOID:0090134
Synonyms: CDCBM3
Parent terms: is a autosomal dominant disease; is a complex cortical dysplasia with other brain malformations
